GO term: regulation of hippo signaling
Species: Bos taurus
Database: Gene Ontology annotations
Description: Any process that modulates the frequency, rate or extent of hippo signaling.
Identifier: GO:0035330
Synonyms: regulation of hippo signaling pathway
Parent terms: is a regulation of intracellular signal transduction
Regulates: regulates hippo signaling
Child terms with annotated genes: negative regulation of hippo signaling (20); positive regulation of hippo signaling (10)
Aspect: biological process
Evidence codes: IBA biological aspect of ancestor; IEA electronic annotation; ISS sequence or structural similarity

Genes annotated directly (6):
- MOB3B (MOB kinase activator 3B): involved in, ISS; IEA
- NEK8 (NIMA related kinase 8): involved in, IBA; IEA
- NF2 (NF2, moesin-ezrin-radixin like (MERLIN) tumor suppressor): involved in, IEA
- NUAK2 (NUAK family kinase 2): involved in, IEA
- WWC1 (WW and C2 domain containing 1): involved in, IBA; IEA
- WWC2 (WW and C2 domain containing 2): involved in, IBA

Further genes annotated to more specific terms (27):
AARS1, AJUBA, ARRDC3, CORO7, DLG5, FRMD1, LIMD1, MARK3, PPP2CA, PPP2R1A, PTPN14, PTPN21, SCHIP1, SFN, SHANK2, SIKE1, SIRT1, SRC, STRIP1, STRIP2, STRN3, STRN4, TIAL1, VCP, VGLL4,
WTIP, YAP1
